Organism: Homo sapiens
Source: ChEA3 tissue library, brain
Content: genes co-expressed with the factor in samples of this tissue

Co-expressed genes (300):
SOX18, PHLDA2, NHERF2, ENG, GAS2L1, IGFBP7, PTGDS, STC2, RHOB, TNS2, QSOX1, CDC42EP1, LAMP1, GSN, SRGN, NBL1, CSRP1, BSG, KIF1C, DPP7, HLA-E, LY6E, CAVIN1, MGLL, SHISA4,
EGFL7, NFIC, TAP2, VSIR, TSC22D4, MAFK, CSPG4, SNTA1, FKBP8, FURIN, CTSD, RPS27A, ARHGAP23, ABHD8, CST3, ROBO4, INF2, CDSN, ARHGDIA, ITM2C, NFIX, PCSK1N, CRYAB, TNFSF12, PLXND1,
PNPLA6, SUN2, PLEKHB1, RGCC, HTRA1, ITM2A, FTH1, CENPB, BHLHE40, ITPK1, HSPB8, VWF, TRIM47, CLPTM1, TLE5, MT-ATP8, ANXA11, ZNF358, FXYD1, FOXC2, PFKP, CAPNS1, CCND3, PNPLA2, LTBP3,
WBP2, APOD, APOE, GADD45B, PAQR6, CTSZ, GRINA, FAM107A, SCAF1, NAPA, NDRG2, TMEM151A, SLC22A17, MAP1LC3A, GRK2, ADAM15, NSMF, CTSF, YPEL3, AJM1, LRRC32, MT-ND4L, DGKZ, PPP1R12C, GIT1,
CLEC3B, PIP5K1C, INHBA, CCDC3, NDRG1, MT2A, THBS2, SLC16A3, DSTN, SIRPA, SYNPO, SQSTM1, TNK2, MTSS2, RPS6KA4, GPR37L1, TPP1, EFEMP2, IDUA, ESAM, RP11-295K3.1, GIPC1, MAP4, MAP3K10, DDR2,
ZCCHC24, CD81, TP53INP2, AGAP3, IGSF8, ECM1, SNCB, APLP1, BIN1, HCN2, TMEM59L, COPZ2, ST6GALNAC6, DVL1, PLEKHM2, ITPKA, EHD2, TFE3, TMEM54, AGT, BOK, ASPHD1, KIFC2, TICAM1, FBXW5,
BTBD2, CBX6, NUCB1, MAPK8IP1, TNFRSF14, SPATA20, RHBDL1, PRKAR1B, ZER1, ACADVL, SEPTIN5, PTPA, ZBTB47, ADGRF5, SLC25A23, FBXL16, MT-ND3, PYGB, IZUMO4, CHRM1, JUNB, MICAL2, ADAP1, AIFM3, TOLLIP,
TOM1L2, SIRT2, MLF2, MINK1, AP2M1, EPAS1, SGK1, ITPKB, OGFR, SOX10, SH3GLB2, RAB1B, RAPGEF3, CHMP4B, GUK1, ATP6AP1, MBOAT7, SYN1, PSD, RNF208, GPRC5B, ADORA1, IRF2BP1, CAMTA2, PPP6R1,
KCNAB2, MT1E, HAPLN2, CDKN2A, PALM, CCDC85B, ROGDI, UBALD1, TMBIM1, CA11, CPLX1, PRRT1, EHBP1L1, ACTN4, NPDC1, PANX2, GDF1, RAB5C, USF2, SEMA3B, PLP2, EPHX1, ARHGEF4, ABLIM3, RASD1,
DMTN, ATP6V0E2, PIEZO1, EVI5L, CLIP3, KLF16, JADE2, MAPK3, SPRYD3, ACO2, KLC2, LGI3, RUNDC3A, NRGN, PPP1R9B, NR1H2, NR1D1, HPCAL1, ACTN1, RNASE1, PCDHGC3, KCNH3, JPH3, ZBTB4, PLXNB3,
SELENOW, TGFBR2, PPP1R1B, RUSC2, SNPH, NOXA1, ABCA2, SLC25A18, ANAPC2, TESK1, CABP1, FBXO2, FAIM2, THY1, BCL9L, KCNJ10, APOL3, NCOR2, ARRDC2, CEND1, FAM43A, ENHO, ASPNAT, ZBTB7A, GDI1,
DNAJB2, ZNF469, GIPC3, CARNS1, GNG7, TNS1, MT-ND2, LHPP, SEC14L2, CEP170B, PEA15, LGI4, TPCN1, TBX18, HIP1R, CDK18, TSPO, SMTN, PLEC, ADGRB1, MAPRE3, TMEM184B, MAOB, PADI2, NACC2

Transcription factor: KLF2 (KLF transcription factor 2)
